# GOBP_SUBSTRATE_DEPENDENT_CELL_MIGRATION

Organism: Homo sapiens
Source: MSigDB 2026.2.Hs, GO biological process

substrate-dependent cell migration

Members (20):
FBLN1 ITGB1BP1 ANKS1A CD2AP PTPRC EPHA8 SHTN1 OPHN1 NRP1 ITGA2 NTN1 P2RY12 SLIT2 ITGA11 SDCBP ROBO1 FN1 VEGFC ADAM8 STK4

Exact source: GO:0006929
